Organism: Homo sapiens
Source: Probes & Drugs

Targets (8):
- TGR: biochemical pActivity 4.3
- OPRM1 (opioid receptor mu 1): antagonist; biochemical pActivity 9.43; cellular pActivity 8.78
- CHRNA7 (cholinergic receptor nicotinic alpha 7 subunit): biochemical pActivity 4.56
- OPRK1 (opioid receptor kappa 1): antagonist; biochemical pActivity 8.9; cellular pActivity 8.36
- CHRNA4 (cholinergic receptor nicotinic alpha 4 subunit): biochemical pActivity 4.51
- SIGMAR1 (sigma receptor chaperone 1): antagonist
- OPRD1 (opioid receptor delta 1): antagonist; biochemical pActivity 8.0; cellular pActivity 7.6
- CYP2D6 (cytochrome P450 family 2 subfamily D member 6 (gene/pseudogene)): cellular pActivity 6.0

Compound: naltrexone
